# short-rib thoracic dysplasia 10 with or without polydactyly

Organism: Drosophila melanogaster
Source: Alliance of Genome Resources disease annotations
Evidence codes: IEA electronic annotation

An asphyxiating thoracic dystrophy that has material basis in homozygous or compound heterozygous mutation in the IFT172 gene on chromosome 2p23.

Associated genes (1):
- Oseg2 (Outer segment 2): implicated via orthology, IEA based on IFT172 (Hsa)

Identifier: DOID:0110091
Synonyms: SRTD10
Parent terms: is a asphyxiating thoracic dystrophy; is a autosomal recessive disease
